# zonula adherens

Organism: Drosophila melanogaster
Source: Gene Ontology annotations
Aspect: cellular component
Evidence codes: IDA direct assay

A cell-cell adherens junction which forms a continuous belt near the apex of epithelial cells.

Genes annotated directly (8):
- Girdin (girdin): located in, IDA PMID:25968313
- yrt (yurt): located in, IDA PMID:16950127
- Sec6 (Secretory 6): located in, IDA PMID:15897260
- smash (smallish): located in, IDA PMID:29358210
- arm (armadillo): located in, IDA PMID:8227220
- Zasp52 (Z band alternatively spliced PDZ-motif protein 52): located in, IDA PMID:24846727
- baz (bazooka): located in, IDA PMID:20303268; IDA PMID:20819933; IDA PMID:29358210
- par-6 (par-6): located in, IDA PMID:11146625

Identifier: GO:0005915
Synonyms: adhesion belt; belt desmosome; intermediate junction; zonula adhaerens
Parent terms: is a adherens junction; part of apical junction complex
